WP454 Osteoclast
Mus musculus, miEAA, miRWalk Pathways mature

microRNAs (7):
- mmu-miR-9-5p
- mmu-miR-124-3p
- mmu-miR-149-5p
- mmu-miR-24-3p
- mmu-miR-150-5p
- mmu-miR-29c-3p
- mmu-miR-31-5p
